# Orbital area, ventrolateral part, layer 2/3

Organism: Mus musculus
Source: Enrichr library Allen Brain Atlas
Set type: genes expressed above or below the brain average in a brain structure
Resource: http://www.brain-map.org/

Up-regulated or higher (301):
Chmp6, Tdrd6, Zdhhc1, Gngt1, Uxt, S100a6, Snapc2, Gng4, Ccl1, Pof1b, Kbtbd12, Entpd8, Chic2, Pkp4, ZNF43, Sack1b, Zbtb39, Gdf5, Adam17, Vgll2, Ggcx, Clnk, Upf3b, Krt36, Fcrl5,
ZNF595, Nudt7, Rac2, Ugt2a1, Dpp4, OR1L6, Tas2r131, Ghrl, KIAA1324L, Nphp1, Pla2g4c, Cd79b, Guf1, Tlr2, Ppara, Dedd, Pnma5, Hexd, F2rl2, Nfkb2, Ceacam20, Msln, Fabp1, Zfyve21, Ncapg2,
Fgfrl1, Sart1, LOC730159, Trip13, Mdh1b, Neu4, Dusp23, Tmem54, Rpl7l1, Cpa5, Tekt3, Ugt2b5, Npc1l1, Polr2c, Gpr3, Kel, Frzb, Golga4, Prdm1, Sit1, Akap7, Slc11a1, Or10a2, Bard1, Laptm5,
Krtap15-1, Nmb, Ripk4, Kdelr2, Med11, Pde8a, Llph, Sec61b, Cdkn1a, C5ORF45, Tpmt, Fgf4, Fer1l5, Il15ra, Cep68, Crabp1, E4f1, Ppp3r2, Cct6b, Erich1, Cpsf4l, Gmpr, Serpina5, Pemt, Clec7a,
Cep170, Ikzf4, Myo1g, Fbln2, Ydjc, Tada3, Gpr19, Traf4, Cdkn2a, Myh13, Fgf23, Mctp1, Gata1, Afap1l1, Ing5, Vax1, Dynlt4, Agbl3, Clcf1, Fzd6, Ushbp1, Marveld2, Tph1, Tatdn3, Neil2,
Pbk, Atr, Slc35f2, Pla2g1b, Il36a, Loxl4, Tmem40, Or4k1, Or6k2, Slc12a1, Ccl5, Wnt2, Clec4a2, Gabrr1, Prss45, Rapsn, OR7C1, Sox4, Noxa1, Hnf1a, C1qtnf6, Dpys, Efna4, Dclre1c, Msl3,
Kank1, Kcnh6, Ambp, Rbpms, Mst1, Kank3, Cr2, Tmem52, Nhlrc3, Slc22a14, Myocd, Sox17, Rnf183, Dnajc5g, Prps1l1, Slc5a8, Itga11, Sirt4, Magohb, Lrfn3, Oas2, Atad2, Ift74, Ankrd1, Aipl1,
ZNF658, Rab33a, Abcb7, Hmcn1, Gatc, Or10v1, Mettl27, Six5, Trpv2, Lrrc19, C17ORF89, Eomes, Cd84, Il20rb, Sra1, TAS2R10, Epcam, Foxa3, Map3k10, Cytip, Pla2g12a, Neurog3, Pot1a, Slco4c1, Tgm6,
Gabrr2, Ripk2, Ciao2a, Pygl, Mycbp, Nlrp9b, Slc13a2, Ankrd17, Eri1, Selenov, Gpr65, Tdrd5, Trpm1, Terb1, Cox15, Prdm6, Rorc, Ptgs1, Fzd10, Arsi, Cd300c, Ehf, Bub1b, Klhl31, Cwh43,
Clec10a, Smpx, Zscan21, Il1b, Nr5a1, Cd300lb, Usp37, Trim21, Nphs2, Stx11, Rbbp9, S1pr3, Otx1, Gstm1, Ahr, Abcb11, Lypd5, Prrt4, Cnga1, Dpep2, Cpa4, Hephl1, Il1rn, Lipt1, Btnl2,
Kiss1, Zfp524, Or56a3, Cdh16, Figla, Tktl1, CYP21A2, Foxm1, Saxo1, Selp, Ube2e1, Snapc5, Adrb1, Tmprss15, Pcdhb5, Spata22, C1d, C1ORF106, Ces5a, LTO1, Tnfrsf8, Slc6a19, Or2t6, Nr1h4, Alas2,
Pum1, Ccnyl1, Bpi, CYP2C9, Prr15l, Ftmt, Cd300ld, Neurog2, Casp4, Susd5, Tfpi2, Rsbn1l, Btbd16, Serpinb2, Or52b2, Frat1, Ovch2, Rapgef6, Rab44, Calcrl, Sema4d, Prom1, Lmln, Il36b, Mixl1,
Sim1

Down-regulated or lower (300):
Efcab9 C1ql2 Vat1l As3mt Slc16a14 Rbpms2 Megf11 Wnt2b Gosr1 Pcdh7 Clic6 Ephx3 Nup37 Trim28 Nkrf Mmp8 Ndufv3 Gins4 Slc27a2 Lrrc39 Sncg Higd1a Galm Sdsl Atg10
Ephb4 Lamb2 Ncr1 Cgnl1 Nup43 Hcrtr1 Marchf2 Aldoc Rhod Yipf3 Rpp40 Fzd8 Pla2g7 Dennd1b Mepe Krt18 Dram1 ZNF35 Pappa2 Nat1 Fbn2 A2m Cox16 Plaat3 Atp13a4
Hes7 Stmn4 Ptafr Mapk1ip1l Gpr37 Inpp4b Ret Prlr Ciita Slc17a6 Rd3 Txlna Mafk Taf13 Ece2 Apcs Fnta Znhit6 Slc23a1 Sirt3 Gpr108 Pnpla2 Agmat Exosc3 Ptprcap
Phospho2 Slc4a2 Gtf2h4 Mrpl10 Slc29a1 Fshb Ttc21a Nuak2 Or5a1 Pkhd1 Nop53 Qdpr Ube2f Cdkn2d Sema3b Mtmr10 Dgkq Mtrr Gabrq Cyp26b1 Aktip Efhd1 Unc5cl Nit2 Blmh
Htr2c Asgr1 Hpn Map3k15 Isoc1 Commd5 Pdcd2 Tppp3 Exosc4 Epha1 Carmil3 Emcn Taar9 Pdk3 Washc4 Anln Rnf115 Hmx3 Krt27 Rassf6 Pycr3 Srgap1 Ppfibp2 Ak8 C2cd2
Elovl1 Endod1 Fbn1 Suox Yipf2 Ttll8 C15ORF61 Slc5a3 Med27 Nek11 Ptpn18 C9ORF89 Mex3a Ecel1 Stx18 Vpreb3 Zfp521 Pno1 Rc3h1 Rcl1 Adcy10 Engase Impg1 Tspan2 LOC100130301
Btd Tekt5 B3galt5 Ube2d2a Inpp5f KIAA1751 Or52h1 Ldlr Tmprss4 Pnck Folr1 Cyp26a1 Slc2a5 Ears2 Padi6 Zfp512 Zcwpw2 C4ORF50 Chlsn Bet1l Clcn5 Il7 Adipor2 Rps24 Nts
Tbrg4 Rec8 Rnaseh1 Pam16 Nfkbib Il33 C17ORF53 Prkca Il12rb1 Lias Ttll3 Mrap2 Limk1 Gnpnat1 Hopx Mrpl35 Hcn2 Lpp Pgm3 Ctps1 Dip2c Rcan3 Nek1 Spint2 Timm17b
Tekt4 Mrpl14 Pacs2 Tmem41a Galr1 Gphn Dnai7 Lat Zbbx Cox18 Efemp2 Ets1 Map2k6 Spint1 Myo1c Cpb1 Mill2 Nat8 Or4d5 Il16 Zswim1 Itgb1bp1 Ccdc63 Tiprl Bcs1l
Pou2f1 Glb1l2 Ppox Pou2af1 Ciao1 Cd81 Ltbp3 Dcxr Prss42 Nfkbie B3gnt5 Habp2 Ccdc137 Gpsm3 Il6st TAS2R4 Ampd2 Mpnd Gckr Phf20 Rabl2 Stard10 Iqub Zfp423 Dpy19l4
Enpp6 Qprt Ccnd3 Ndufs8 Ofd1 Fgfr2 Adcy7 Entpd3 Tat Kctd5 Coq6 Foxo4 Bmp15 F10 Gfra4 Tspan6 Pcbd2 Dmc1 St8sia4 Insl5 Cpa3 Rbms3 Trabd Slc38a12 Tsc22d4
Slc43a1 Pakap Abat Tbc1d7 Siah3 ZNF566 Stat5a Yars1 Zfp92 Gltp Nhs Zic4 Orc3 Baz2b Ttyh2 Stat1 Sparc Zdhhc20 Anapc4 Lamtor2 Arhgef40 Apeh ACSM2A Cachd1 Magee2
